Organism: Homo sapiens
Source: Harmonizome dataset Pathway Commons Protein-Protein Interactions
Set type: interacting protein
Association: protein-protein associations from low-throughput or high-throughput protein-protein interaction data
Measurement: association by data aggregation

Genes (37):
B3GAT3, CHST7, CHPF2, MMP10, CHST14, ADAMTS5, CHST12, CSGALNACT1, CHST9, MMP13, UST, MMP2, B3GAT2, MMP19, DSEL, B3GAT1, CSGALNACT2, TNR, MMP7, ADAMTS4, CHSY3, CHST11, CHSY1, CHST15, CHST13,
B3GALT6, GXYLT1, CHST3, DSE, PCBD1, FBLN2, B4GALT7, MMP8, MMP1, MMP3, NRF1, CHPF

Set: BCAN
brevican. This gene encodes a member of the lectican family of chondroitin sulfate proteoglycans that is specifically expressed in the central nervous system. This protein is developmentally regulated and may function in the formation of the brain extracellular matrix. This protein is highly expressed in gliomas and may promote the growth and cell motility of brain tumor cells. Alternate splicing results in multiple transcript variants. [provided by RefSeq, Sep 2011] (NCBI Entrez Gene Database, 63827)
Link: http://www.ncbi.nlm.nih.gov/gene/63827
